Gene set: glycine
Species: Homo sapiens
Database: Harmonizome dataset GeneRIF Biological Term Annotations
Description: The simplest (and the only achiral) proteinogenic amino acid, with a hydrogen atom as its side chain. (Chemical Entities of Biological Interest Ontology, CHEBI_15428)
Set type: biological term
Association: gene-biological term associations from literature-supported statements describing functions of genes
Measurement: association by literature curation

Genes (100):
SCARB1, ABCG2, CYCS, RNASE1, NOX5, ACADS, KEAP1, GLRA3, ALOX15, GLRB, ALDH2, PER3, TECTA, LCK, ALPL, TEK, SCN5A, NRAS, KRAS, IVD, CYP3A4, ABCC1, CYLD, GPHN, GLDC,
BRAF, SLC35C1, RAPGEF4, COL1A2, GLRA2, COL4A4, ITGB1, FRZB, MYCN, TOP1, MBL2, QTRT1, COL7A1, MPO, ACYP2, MIP, GNMT, CTSB, COMP, GRIN1, SLC6A2, SOD1, SDSL, COL17A1, AMT,
MOCS3, GFAP, MPPED2, NSUN2, ORAI1, KCNQ1, COL4A1, COL2A1, MYC, HS1BP3, SHMT1, PRMT1, GLRA1, P2RX1, CCN2, GSTP1, TP53BP1, DRD3, PHGDH, GRIN3A, SLC6A5, GCSH, GLE1, FBN1, RYR2,
PSEN1, BIRC7, SLC22A6, XRCC1, SLC29A1, SLC6A9, PTCH1, EDA, TRPM2, CDSN, PRL, COL4A5, GLYATL2, COL6A1, AGXT, SLC17A5, COL1A1, KCNH2, FSHR, LIAS, F7, MYOC, IAPP, GCG, CASR
